Gene set: GOCC_BASEMENT_MEMBRANE
Species: Mus musculus
Database: MSigDB 2026.2.Mm, GO cellular component
Description: basement membrane
Exact source: GO:0005604

Members (167):
Acan, Ache, Acta2, Adamts1, Aebp1, Agrn, Alb, Amelx, Amtn, Ang, Ang2, Ang4, Ang5, Ang6, Anxa2, Bmper, Cask, Ccdc80, Cd151, Cfdp1, Cilp, Cilp2, Coch, Col13a1, Col15a1,
Col16a1, Col17a1, Col18a1, Col19a1, Col22a1, Col24a1, Col28a1, Col2a1, Col4a1, Col4a2, Col4a3, Col4a4, Col4a5, Col4a6, Col5a1, Col6a1, Col7a1, Col8a1, Col8a2, Col9a3, Colq, Creld1, Crim1, Cst3, Dag1,
Dlg1, Ecm1, Edil3, Efemp1, Efemp2, Efna5, Egfl6, Egflam, Entpd1, Entpd2, Fbln1, Fbln2, Fbln5, Fbln7, Fbn1, Fbn2, Fgf9, Fgl2, Fn1, Fras1, Frem1, Frem2, Frem3, Gas6, Gsto1,
Hmcn1, Hmcn2, Hspg2, Igfbp1, Igfbp2, Igfbp3, Igfbp4, Igfbp5, Igfbp6, Igfbp7, Igfbpl1, Itga6, Itgb1, Itgb4, Lad1, Lama1, Lama2, Lama3, Lama4, Lama5, Lamb1, Lamb2, Lamb3, Lamc1, Lamc2,
Lamc3, Loxl1, Loxl2, Ltbp3, Ltbp4, Matn2, Matn3, Matn4, Megf11, Megf6, Megf9, Mmrn1, Mmrn2, Nell1, Nid1, Nid2, Nphs1, Npnt, Ntn1, Ntn3, Ntn4, Ntn5, Ntng1, Ntng2, Oit3,
P3h1, P3h2, Papln, Pcolce, Pcolce2, Pmp22, Postn, Ptn, Pxdn, Rell2, Rpsa, Rspo1, Rspo2, Rspo3, Rspo4, Runx1, Serpinf1, Slit2, Slit3, Smc3, Smoc1, Smoc2, Sparc, Spn, Tgfb2,
Tgfbi, Thbs1, Thbs2, Thbs4, Thsd4, Timp1, Timp2, Timp3, Tinag, Tnc, Trf, Ush2a, Vegfa, Vtn, Vwa1, Vwa2, Vwc2
